regulation of cardiac muscle cell contraction
Macaca mulatta, Gene Ontology annotations

Any process that modulates the frequency, rate or extent of cardiac muscle cell contraction.

Identifier: GO:0086004
Parent terms: is a regulation of cardiac muscle contraction; is a regulation of actin filament-based movement
Regulates: regulates cardiac muscle cell contraction
Child terms with annotated genes: regulation of cardiac muscle cell action potential involved in regulation of contraction (4); regulation of atrial cardiac muscle cell action potential (3); regulation of ventricular cardiac muscle cell action potential (10); positive regulation of cardiac muscle cell contraction (1)
Aspect: biological process
Evidence codes: IEA electronic annotation

Genes annotated directly (3):
- ANK2 (ankyrin 2): involved in, IEA
- SRI (sorcin): involved in, IEA
- SCN5A (sodium voltage-gated channel alpha subunit 5): involved in, IEA

Further genes annotated to more specific terms (16):
- TRPM4 (transient receptor potential cation channel subfamily M member 4)
- DSP (desmoplakin)
- AKAP9 (A-kinase anchoring protein 9)
- ADRB2 (adrenoceptor beta 2)
- DSC2 (desmocollin 2)
- DSG2 (desmoglein 2)
- CAV3 (caveolin 3)
- RANGRF (RAN guanine nucleotide release factor)
- DLG1 (discs large MAGUK scaffold protein 1)
- GJA5 (gap junction protein alpha 5)
- CACNA1C (calcium voltage-gated channel subunit alpha1 C)
- HCN4 (hyperpolarization activated cyclic nucleotide gated potassium channel 4)
- CTNNA3 (catenin alpha 3)
- PKP2 (plakophilin 2)
- RYR2 (ryanodine receptor 2)
- JUP (junction plakoglobin)
